Organism: Homo sapiens
Source: ChEA3 tissue library, urinary
Content: genes co-expressed with the factor in samples of this tissue

Co-expressed genes (300):
EPCIP, DNAJC28, IFNAR1, AP000295.9, AP000322.53, CH507-396I9.3, S100B, NCAM2, C21orf140, IGSF5, RWDD2B, VPS26C, OLIG1, SSR4P1, SH3BGR, DSCAM, LOC102723475, EVA1C, GET1, TMPRSS3, IL10RB, CLDN14, CH507-9B2.9, USP16, HUNK,
IFNGR2, SYNJ1, AP000275.65, ABCG1, SLC5A3, PKNOX1, PDE9A, YBEY, LTN1, GAPDHP16, CH507-9B2.1, LCA5L, PRMT2, ETS2, SMIM11, USP25, SMIM11B, RPS26P5, PIGP, DSCR8, NEK4P1, SPATA20P1, POLR2CP1, MAP3K7CL, NRIP1,
RSPH1, PCP4, ITSN1, DSTNP1, C21orf91, TMEM50B, RBM11, SETD4, PRDM15, FAM3B, AP001506.1, CHODL, GRIK1, HEMK2, UBASH3A, CH507-9B2.4, MRPL39, KCNE1, JAM2, KCNE2, IFNAR2, RBMX2P1, TRPM2, HSPA13, AGPAT3,
LRRC3, CYYR1, KRTAP26-1, HLCS, SNX19P3, BACE2, TTC3P1, TRAPPC10, DYRK1A, MORC3, ADARB1, CBR1, KCNJ15, TEKT4P2, RP11-432N13.2, TCP10L, DIP2A, POFUT2, CH507-9B2.5, PCBP3, DSCR4, KRTAP27-1, DOP1B, SPATC1L, CBR3,
FBXW11, MSANTD2, C2CD2, WDR4, HSF2BP, PTTG1IP, EXOSC3, SUMO3, RBPMSLP, OLIG2, PDXK, PSMG1, RPSAP64, ICOSLG, MCM3AP, CLDN8, ZBTB21, ITGB2, CLIC6, PWP2, ABCC13, TMPRSS2, SIM2, GABPA, MTRES1,
MIS18A, ERG, DONSON, SRSF9P1, BTG3, SON, DNMT3L, LLPHP2, UMODL1, SOD1P3, URB1, SCAF4, KRTAP13-6P, RCAN1, CH507-152C13.3, SLC19A1, RPL12P9, MEMO1, PCDHA12, SLX9, CFAP410, TIMM9P2, CFAP298, POLR2C, RIMKLBP1,
GAPDHP14, NLK, KRTAP8-2P, RP11-305O4.2, PAXBP1, TIMM9, RPS26P4, METTL21AP1, GATD3, FDX1P2, TEKT4, RP11-51E20.1, CH507-9B2.3, ATP5MFP1, EXOSC3P1, BRWD1, CCT8P1, ERLEC1P1, PCBP2P1, AF165138.7, PCNT, SLC37A1, HMGN1P2, RPL18AP2, ADAMTS5,
UBE2A, RPS9P1, RIMKLB, BTF3P12, TIAM1, AP000275.64, RNGTTP1, MRPS6, SAMSN1, BP-2171C21.6, AF121897.4, AL356585.1, AL356585.2, NCSTNP1, SNRPGP4, UBE2G2, USF1P1, RPS5P2, MTCYBP21, RIPPLY3, MAPK6P3, ANKRD34C, RP11-252I14.2, MRPL51P2, ADAMTS1,
C21orf58, RP11-382J24.2, RRP1, AC004022.8, CRYAA, RP11-215G15.4, HMGN1P36, RP11-2H8.3, AIRE, FBXW11P1, APP, RPL37P3, RIMKLBP2, MRAP, RP11-63A23.2, AL354822.1, SLC25A15P5, KRAS, BTF3P6, IMMT, KRTAP22-2, RP11-718M20.5, AP000705.6, TTC3, SOD1,
DPRXP5, TFF3, NDE1P2, RPL3P1, PSMD4P1, VDAC2P1, KRTAP20-1, H2AZP1, LSS, RP11-438N5.2, KRTAP11-1, TSPEAR, KRTAP19-8, RPL39P40, UFC1, KRTAP7-1, SLC25A15, TRIM6-TRIM34, AP000563.2, SIGLEC26P, CRYZL1, THUMPD1, BP-21201H5.1, RP11-139E19.2, THUMPD1P1,
SNRPGP13, RP11-454L9.2, RPS20P1, LIPI, RPL34P3, TMEM97P1, AC019181.3, PPP1R2P2, H2AZP3, TCP10L3, CHAF1B, MAPK6P2, AP001425.14, AL662852.1, AL929561.1, BX248413.1, CR388407.1, CR547123.1, CR933783.1, RUNX1, SPSB1, TCP10L2, RPL23P2, PPM1D, SREK1IP1,
MYL6P1, MTND5P1, GART, CYCSP41, TPTE, SLC6A6P1, EIF4A1P8, RPS5P3, UBE3A, MTND6P21, ZNF299P, RNF6P1, KRTAP20-4, KRTAP6-3, KRTAP6-1, KRTAP25-1, SNX19, TUBA3C, KRTAP20-3, RP11-520B13.8, KRTAP19-6, RPL37P4, ANKRD20A1, TUBAP1, KRTAP20-2

Transcription factor: BACH1 (BTB domain and CNC homolog 1)
